GO term: regulation of synaptic vesicle lumen acidification
Species: Gallus gallus
Database: Gene Ontology annotations
Description: Any process that modulates the frequency, rate or extent of synaptic vesicle lumen acidification.
Identifier: GO:1901546
Synonyms: regulation of synaptic vesicle lumen pH reduction; regulation of synaptic vesicle lumen proton loading
Parent terms: is a regulation of proton transport
Regulates: regulates synaptic vesicle lumen acidification
Aspect: biological process
Evidence codes: IBA biological aspect of ancestor

Genes annotated directly (1):
- DMXL2 (Dmx like 2): involved in, IBA
